Organism: Homo sapiens
Source: DSigDB
Evidence: PubChem bioassay activity

Targets (2):
- ESR1 (estrogen receptor 1): ER Potency (uM) 63.5221 uM; Potency 68.5896 uM
- ALDH1A1 (aldehyde dehydrogenase 1 family member A1): Potency 17.7828 uM

Compound: sodium azide
